# WAY-332021

Organism: Homo sapiens
Source: Probes & Drugs

Targets (5):
- HSD17B10 (hydroxysteroid 17-beta dehydrogenase 10): biochemical pActivity 4.8
- KDM4E (lysine demethylase 4E): biochemical pActivity 4.55
- RORC (RAR related orphan receptor C): biochemical pActivity 4.45
- GAA (alpha glucosidase): biochemical pActivity 4.95
- TGR: biochemical pActivity 4.4
